DNA replication-dependent chromatin assembly
Dictyostelium discoideum, Gene Ontology annotations

The formation of nucleosomes on newly synthesized DNA, coupled to strand elongation.

Identifier: GO:0006335
Parent terms: is a chromatin organization
Aspect: biological process
Evidence codes: IBA biological aspect of ancestor; IEA electronic annotation

Genes annotated directly (2):
- DDB_G0268572 (hypothetical protein): involved in, IEA
- DDB_G0269800 (hypothetical protein): involved in, IEA

Genes annotated directly: involved in, IBA (5):
DDB_G0290301 DDB_G0287815 DDB_G0283973 DDB_G0291896 asf1
